Disease: ectodermal dysplasia 4
Species: Homo sapiens
Database: Rat Genome Database disease ontology annotations
Description: A pure hair and nail ectodermal dysplasia that has material basis in homozygous or compound heterozygous mutation in the KRT85 gene on chromosome 12q13.13.
Identifier: DOID:0111658
Synonyms: ECTD4; ectodermal dysplasia 4, hair/nail type; KRT85-RELATED CONDITION
Parent terms: is a autosomal recessive disease; is a pure hair and nail ectodermal dysplasia
Evidence codes: IAGP association of genotype and phenotype

Genes annotated directly (1):
- KRT85 (keratin 85): IAGP from ClinVar; IAGP from OMIM; IAGP from ClinVar PMID:25741868; 1 more
